Set: PMC4987654-srep31355-s7.xls-Table S5-Supplementary Table S5 REST-Dependent Genes Induced In Hypoxia REST
Species: Homo sapiens
Database: Enrichr library Rummagene transcription factors
Study: PMC4987654
Set type: gene sets mined from supplementary tables of open-access papers
Resource: https://rummagene.com/

Genes (30):
ACSL6, BSN, CACNA1B, CDK5R2, DLGAP3, FBXO41, FNDC5, FSTL4, GABBR2, GPR153, GPRIN1, KCNB1, KCNC3, KCNH2, KCNK12, MMP24, OGDHL, PCDH10, PHF21B, SCAMP5, SCN3B, SLC16A9, SLC2A14, SLC2A3, SLC6A17,
SYP, TMEM145, TMEM179, TMEM198, VSTM2L
